GO term: AMPA glutamate receptor complex
Species: Macaca mulatta
Database: Gene Ontology annotations
Description: An assembly of four or five subunits which form a structure with an extracellular N-terminus and a large loop that together form the ligand binding domain. The C-terminus is intracellular. The ionotropic glutamate receptor complex itself acts as a ligand gated ion channel; on binding glutamate, charged ions pass through a channel in the center of the receptor complex. The AMPA receptors mediate fast synaptic transmission in the CNS and are composed of subunits GluR1-4, products from separate genes. These subunits have an extracellular N-terminus and an intracellular C-terminus.
Identifier: GO:0032281
Synonyms: alpha-amino-3-hydroxy-5-methyl-4-isoxazolepropionic acid selective glutamate receptor complex; AMPA-selective glutamate receptor complex
Parent terms: is a ionotropic glutamate receptor complex
Aspect: cellular component
Evidence codes: IBA biological aspect of ancestor; IEA electronic annotation

Genes annotated directly: part of, IBA (11):
- CACNG4 (calcium voltage-gated channel auxiliary subunit gamma 4)
- CACNG5 (calcium voltage-gated channel auxiliary subunit gamma 5)
- CACNG7 (calcium voltage-gated channel auxiliary subunit gamma 7)
- CACNG8 (calcium voltage-gated channel auxiliary subunit gamma 8)
- GRIA2 (glutamate ionotropic receptor AMPA type subunit 2)
- GRIA3 (glutamate ionotropic receptor AMPA type subunit 3)
- GRIA4 (glutamate ionotropic receptor AMPA type subunit 4)
- GRID1 (glutamate ionotropic receptor delta type subunit 1)
- GRID2 (glutamate ionotropic receptor delta type subunit 2)
- SHISA8 (shisa family member 8)
- VWC2 (von Willebrand factor C domain containing 2)

Genes annotated directly: part of, IEA (7):
- ABHD12 (abhydrolase domain containing 12, lysophospholipase)
- CPT1C (carnitine palmitoyltransferase 1C)
- DLG4 (discs large MAGUK scaffold protein 4)
- GRIA1 (glutamate ionotropic receptor AMPA type subunit 1)
- NRN1 (neuritin 1)
- OLFM3 (olfactomedin 3)
- SACM1L (SAC1 like phosphatidylinositide phosphatase)

Genes annotated directly: part of, IBA; IEA (6):
ABHD6, CACNG2, CACNG3, SHISA6, SHISA9, VWC2L
